microRNA set: ZNF486
Species: Homo sapiens
Database: miEAA, NPInter mature

microRNAs (3):
- hsa-miR-3163
- hsa-miR-500a-3p
- hsa-miR-501-3p
